Organism: Mus musculus (genes given as human orthologs)
Source: Harmonizome
observed phenotypes of transgenic mice collected from mouse phenotyping studies

abnormal pancreatic delta cell physiology: CADPS2, PCSK2
  any functional anomaly of the cells found in the pancreas that secrete somatostatin (Mammalian Phenotype Ontology, MP_0008952)
decreased susceptibility to induced pancreatitis: CTSB, PTGS2, RIPK3, VAMP8
  reduced or absent inflammatory response in the pancreatic tissue after experimental manipulation (Mammalian Phenotype Ontology, MP_0004155)
abnormal epidermal melanocyte morphology: LMNA
  any structural anomaly of the cells that produce pigment in the epidermis (Mammalian Phenotype Ontology, MP_0009388)
decreased gland tumor incidence: CAT
  less than the expected number of tumors originating in a gland in a given population in a given time period (Mammalian Phenotype Ontology, MP_0012416)
scapular bone hypoplasia: SOX9
  underdevelopment or reduced size, usually due to a reduced number of cells, in either or both of the large, flat bones of the back part of the shoulder (Mammalian Phenotype Ontology, MP_0004344)
increased macrophage nitric oxide production: ARG1, CCR1, STAT1
  greater production of macrophage-derived nitric oxide due to biosynthesis or secretion following a cellular stimulus, resulting in an increase in its intracellular or extracellular levels (Mammalian Phenotype Ontology, MP_0011076)
abnormal mitral cell morphology: AGTPBP1, DLX5, IGF1, TBR1
  any structural anomaly of the large glutaminergic nerve cells whose dendrites synapse with axons of the olfactory receptor neurons in the glomerular layer of the olfactory bulb, and whose axons pass centrally in the olfactory tract to the olfactory cortex (Mammalian Phenotype Ontology, MP_0009954)
abnormal vertebral lamina morphology: MESP2, PSEN1, RPL38, TWSG1
  any structural anomaly of two broad plates directed dorsomedially from the pedicles; these fuse at the dorsal midline, and complete the dorsal wall of the vertebral foramen (Mammalian Phenotype Ontology, MP_0004605)
chronic diarrhea: AHR, GNAI2, IL2, PCSK1
  The presence of chronic diarrhea, which is usually taken to mean diarrhea that has persisted for over 4 weeks. (Human Phenotype Ontology, HP_0002028)
abnormal atrium myocardium morphology: NTF3, PIKFYVE, SHH
  any structural anomaly of the atrial part of middle layer of the heart, comprised of involuntary muscle (Mammalian Phenotype Ontology, MP_0010493)
abnormal erythrocyte magnesium level: KEL, TRPM7, XK
  anomaly in the amount in red blood cells of magnesium (Mammalian Phenotype Ontology, MP_0012366)
decreased sternebra size: BMPR1B
  reduced average size of any of the segments of the primordial sternum of the embryo; these segments fuse to form the body of the adult vertebrate sternum (Mammalian Phenotype Ontology, MP_0012281)
increased glycogen catabolism rate: CKM, GYS1
  increased breakdown of this highly branched polysaccharide composed of glucose subunits; glycogen is the major carbohydrate storage form in the body (Mammalian Phenotype Ontology, MP_0002714)
abnormal heart iron level: F10, FXN, HJV, SLC40A1, TMPRSS6
  anomaly in the amount of iron present in the heart tissue (Mammalian Phenotype Ontology, MP_0008741)
coronary artery stenosis: SGCD
vagina hypoplasia: ESR1
enlarged adrenocortical cells: CYP11A1, DRD2, NR3C1
  larger size of cells of the steroid hormone-producing cells of the cortex of the adrenal gland (Mammalian Phenotype Ontology, MP_0000646)
thin hair follicle inner rooth sheath: C8orf44-SGK3
  reduced thickness of the multilayered tube composed of terminally differentiated hair follicle keratinocytes that is surrounded by the outer root sheath (Mammalian Phenotype Ontology, MP_0010693)
abnormal hepatic duct morphology: PKHD1
  any structural anomaly of the two canals (left and right) that collect and drain bile from the left and right half of the liver from the biliary ductules and join external to the liver to form the common hepatic duct (Mammalian Phenotype Ontology, MP_0009501)
increased renal carcinoma incidence: CDKN2C, DKC1, NF2, SPTBN1, TSC1, TSC2
  greater than the expected number of malignant neoplasms arising from kidney epithelial tissue, occurring in a specific population in a given time period (Mammalian Phenotype Ontology, MP_0010384)
pubis hypoplasia: RUNX2
  underdevelopment or reduced size, usually due to a reduced number of cells, of the forward portion of either of the hipbones, at the juncture forming the front arch of the pelvis (Mammalian Phenotype Ontology, MP_0004693)
abnormal vertebral articular process morphology: TBX6
  any structural anomaly of the bilateral flat projections that arise from the junctions of the pedicles and laminae (Mammalian Phenotype Ontology, MP_0004602)
abnormal tricuspid valve anulus morphology: PDLIM7
  any structural anomaly of the fibrous ring of the tricuspid valve that attaches the cusps of tricuspid valve to the heart, and which consists of portions of the fibrous scallops of the anterior cusp (infundibular cusp), the posterior cusp (marginal cusp), and the septal cusp (medial cusp) (Mammalian Phenotype Ontology, MP_0010621)
absent parietal endoderm: HNF1B
  absence of the primitive endoderm-derived tissue that lines the luminal surface of the mural trophectoderm (Mammalian Phenotype Ontology, MP_0012162)
spleen fibrosis: MPIG6B, ENTPD1, SH2B3
  invasion of fibrous connective tissue into the spleen, often resulting from inflammation or injury (Mammalian Phenotype Ontology, MP_0011746)
decreased hepatobiliary system tumor incidence: CCNG1, MYD88, TERT, TLR2
  less than the expected number of tumors originating in the hepatobiliary system in a given population in a given time period (Mammalian Phenotype Ontology, MP_0012421)
abnormal nucleus pulposus morphology: KIAA1217, KY, NPR3, QRFPR, TBXT
  any structural anomaly of the jelly-like substance in the middle of the spinal disc which is a remnant of the notochord (Mammalian Phenotype Ontology, MP_0006392)
abnormal pillar cell differentiation: FGFR3, POU4F3
  abnormal differentiation of the supporting cells that form the inner and outer walls of the tunnel in the organ of Corti (Mammalian Phenotype Ontology, MP_0003152)
increased b-1a cell number: AVPR1A, BANK1, CD72, SAMSN1, SIGLEC10
  greater number of the B-1 B cell subset bearing the CD5 surface marker (Mammalian Phenotype Ontology, MP_0008167)
abnormal hair cycle telogen phase: TRPV1
  anomaly in the resting or quiescent phase of the hair growth cycle which follows cessation of proliferation (catagen) and precedes hair loss (Mammalian Phenotype Ontology, MP_0008860)

Collection: MPO Gene-Phenotype Associations
